RPL3
Saccharomyces cerevisiae, YeastEnrichr library PPI Hubs BioGRID 2018

Set type: interaction partners of the named gene

Genes (130):
MAK5, BMH1, RKR1, RLP7, SUP35, EGD1, DBP8, SDA1, MAK3, SAM50, REH1, RRP12, YGR054W, NOP7, APM1, RPN12, NAT4, PWP2, GLC7, DHH1, SSZ1, REI1, LSG1, RRS1, EGD2,
JJJ1, HSP82, LAS1, BTT1, ARX1, MAK21, SSF1, RPF2, SRP72, RPL2A, ORC1, RVB1, CCT6, SKI3, OTU1, CYC8, UBC, RPL5, CRM1, RPP0, ERB1, SNF1, SMC3, SDO1, BMS1,
PTA1, SRP54, SSB1, VID30, DSN1, MDM20, NOP53, NAB2, APL2, ZUO1, SPB4, PHO89, RPL18A, RRP17, NOP15, VAM6, NOP4, NOP58, PIN3, BRX1, VID24, NSA2, RRP1, SCD6, NOC4,
ARD1, RQC1, RSA4, ESF1, PUF6, ALB1, RIX1, UBP3, RPL16A, SNL1, IXR1, SSB2, NOC2, ULP2, BRE5, FUN12, RAI1, SRP68, NOG2, MRT4, NMD3, CIC1, GIS2, TRM112, NOP2,
HYP2, RPL25, NAT5, RPL24A, ESF2, ARB1, RIX7, REA1, TMA108, MRD1, FPR4, RRB1, TIF6, LOC1, TOM1, BFR1, RLI1, NEW1, CDC28, BUD20, SMT3, NAF1, NUG1, BMH2, ECM29,
NOG1, RPB3, NSA1, URB2, URB1
